Organism: Gallus gallus
Source: miEAA, miRBase Seed family mature

microRNAs (1):
- gga-miR-1613

microRNA set: ACAUGCG
